# mesothelioma cell

Organism: Homo sapiens
Source: Harmonizome dataset TISSUES Text-mining Tissue Protein Expression Evidence Scores
Set type: tissue
Association: protein-tissue associations from automated text-mining of biomedical literature
Measurement: association by text-mining

A cell from a tumor derived from mesothelial tissue (peritoneum, pleura, pericardium); both benign and malignant varieties exist. Malignant varieties are often the result of excessive exposure to asbestos. (BRENDA Tissue and Enzyme Source Ontology, BTO_0002423)

Genes (218):
MSLN, RPL18A, LRRN4, AKT1, NF2, TP53, BCL2L1, CDKN2A, ZDHHC8, CASP3, UPK3B, AK7, TNFSF10, MTOR, PUF60, BIRC5, RAP1A, EGFR, BAP1, PSMA6, SP1, BAX, CALB2, EIF4EBP1, TNNT1,
RBM8A, DIO2, MET, EIF4E, PDGFD, COPB2, SFRP4, CCND1, FOSL1, CASP8, CD46, SELENOF, DVL1, MDK, GCSH, KAT7, SDC1, IFNGR2, IGHV3-30, CLNS1A, CD44, SLC49A4, PDPN, XAF1, HGF,
BCL2L11, PDGFA, HTRA1, CUL4A, PDGFRB, INCENP, DVL3, TXN, ARHGAP32, COPA, CD3E, CD9, LTBP3, POLR2A, CDKN1A, LTBP2, CASP9, MMP2, AXL, WT1, SNAPC1, PTGER4, PIAS3, HAS2, HAPLN1,
VEGFA, SOD2, HRK, TPBG, SLC20A2, METAP2, FN1, LTBP1, GREM1, HDAC2, RPS6KB1, MDM2, FZD2, TYMS, MTAP, WNT5A, SHC2, FGF2, FGFR1, PPP1R15A, SRC, GLIS2, WNT3, SPHK2, KLRD1,
PDPK1, CDH3, TGFB2, TYRO3, ZHX2, IGF1R, HAT1, CASP4, FPGS, THBD, HAS3, IGLV2-8, FUT4, TOP2A, SDC4, JUN, PDGFB, MCAM, JUNB, HSP90AA1, TSPO, F8, CDKN2B, ETS2, ANXA4,
BDKRB1, CSF1R, RAC3, IL3, DPYD, POLA2, TNC, CSF2, CHEK1, EMD, IGFBP4, SELENOS, TYMP, MMP9, RAB12, RECQL5, TFPI, PRPF19, SIRT1, RRM1, WIF1, FGFR2, PSMB5, SCNN1D, SECISBP2,
RET, SPARCL1, IRS1, AHNAK, TGFBI, POLD1, FOLR1, IFNA1, BST1, DHDH, HMBS, CLMP, PRCP, SLC29A1, IL32, ZEB2, IGFBP3, IFNGR1, MYC, CCNH, ERCC1, NTSR1, TNFAIP6, MAPK7, EEF1A1P6,
HADHA, PARP1, DPP4, MCL1, RIPK2, PAPPA, CDKN2C, DHFR, ABCB1, XIAP, YAP1, SLC46A1, MAPK9, PRDX5, MYCL, EEF1A1, NLRP3, C19orf48P, DKK1, SLC6A2, ZEB1, CDC6, RIGI, GABARAP, RAC1,
CHEK2, CDH2, CCND3, PTPN1, PLG, FANCD2, HMOX1, BUB1B, S100A4, CTNNB1, IL4R, AKT3, F3, NT5C, IL6, GJA4, SLC7A11, STAT3
